Organism: Mus musculus
Source: Rat Genome Database disease ontology annotations
Evidence codes: IEP expression pattern; ISO sequence orthology

Genes annotated directly (4):
- H2-Q4 (histocompatibility 2, Q region locus 4): ISO PMID:2801857
- Ifng (interferon gamma): ISO PMID:12928903
- Itga2 (integrin alpha 2): IEP PMID:19387084
- H2-M2 (histocompatibility 2, M region locus 2): ISO PMID:2801857

Disease: acute retinal necrosis syndrome
Mild to fulminant necrotizing vaso-occlusive retinitis associated with a high incidence of retinal detachment and poor vision outcome.
Identifier: DOID:3611
Synonyms: acute retinal necroses; acute retinal necrosis
Parent terms: is a retinitis
